Organism: Homo sapiens
Source: miEAA, miRWalk GO mature

microRNAs (66):
hsa-let-7b-5p, hsa-let-7e-5p, hsa-let-7f-5p, hsa-miR-1-3p, hsa-miR-100-5p, hsa-miR-101-3p, hsa-miR-103a-3p, hsa-miR-106a-5p, hsa-miR-106b-5p, hsa-miR-10a-5p, hsa-miR-10b-5p, hsa-miR-122-5p, hsa-miR-124-3p, hsa-miR-125b-5p, hsa-miR-128-3p, hsa-miR-1296-5p, hsa-miR-130b-3p, hsa-miR-132-3p, hsa-miR-133a-3p, hsa-miR-138-5p, hsa-miR-141-3p, hsa-miR-148a-3p, hsa-miR-149-5p, hsa-miR-153-3p, hsa-miR-155-5p,
hsa-miR-15a-5p, hsa-miR-16-5p, hsa-miR-181a-5p, hsa-miR-186-5p, hsa-miR-18a-3p, hsa-miR-18a-5p, hsa-miR-192-5p, hsa-miR-193a-5p, hsa-miR-193b-3p, hsa-miR-196b-5p, hsa-miR-19b-3p, hsa-miR-200a-3p, hsa-miR-200b-3p, hsa-miR-200c-3p, hsa-miR-204-5p, hsa-miR-205-5p, hsa-miR-215-5p, hsa-miR-221-3p, hsa-miR-26a-5p, hsa-miR-26b-5p, hsa-miR-27a-3p, hsa-miR-30a-3p, hsa-miR-30a-5p, hsa-miR-30e-3p, hsa-miR-32-5p,
hsa-miR-320a-3p, hsa-miR-324-3p, hsa-miR-331-3p, hsa-miR-335-5p, hsa-miR-340-5p, hsa-miR-34a-5p, hsa-miR-361-5p, hsa-miR-375-3p, hsa-miR-425-5p, hsa-miR-429, hsa-miR-484, hsa-miR-590-3p, hsa-miR-877-3p, hsa-miR-9-5p, hsa-miR-92a-3p, hsa-miR-92b-3p

microRNA set: GO0021766 hippocampus development
